Organism: Saccharomyces cerevisiae S288C
Source: Saccharomyces Genome Database phenotype annotations

Genes whose perturbation gives this phenotype (2):
- CSG2 (mannosylinositol phosphorylceramide synthase regulatory subunit): null, classical genetics PMID:12954640
- STT4 (1-phosphatidylinositol 4-kinase STT4): conditional, classical genetics, heat shock (38°C), heat shock-induced elevation in ceramide levels is reduced PMID:16847337

Phenotype: chemical compound accumulation: decreased (Ins-1-P-6-Man-1-6-Ins-1-P-Cer(d18:0/26:0))
Parent terms: is a chemical compound accumulation: decreased
